# calcium ion transmembrane transporter activity

Organism: Rattus norvegicus
Source: Gene Ontology annotations
Aspect: molecular function
Evidence codes: IBA biological aspect of ancestor; IDA direct assay; IEA electronic annotation; ISO sequence orthology; TAS traceable author statement

Enables the transfer of calcium (Ca) ions from one side of a membrane to the other.

Genes annotated directly (9):
- Atp2a3 (ATPase sarcoplasmic/endoplasmic reticulum Ca2+ transporting 3): enables, IDA (occurs in endoplasmic reticulum membrane) PMID:11956212; ISO
- Atp2b1 (ATPase plasma membrane Ca2+ transporting 1): enables, ISO
- Atp2b3 (ATPase plasma membrane Ca2+ transporting 3): enables, ISO
- Atp2b4 (ATPase plasma membrane Ca2+ transporting 4): enables, IEA; ISO
- Itpr3 (inositol 1,4,5-trisphosphate receptor, type 3): enables, TAS PMID:11788349
- Slc24a5 (solute carrier family 24 member 5): enables, IEA; ISO
- Slc8a2 (solute carrier family 8 member A2): enables, ISO
- Tmem165 (transmembrane protein 165): enables, IBA
- Trpm6 (transient receptor potential cation channel, subfamily M, member 6): enables, IEA; ISO

Shown not to apply (2):
- Slc11a2 (solute carrier family 11 member 2): enables, ISO
- Ucp3 (uncoupling protein 3): enables, ISO

Further genes annotated to more specific terms (131):
- Gria1 (glutamate ionotropic receptor AMPA type subunit 1)
- Grm7 (glutamate metabotropic receptor 7)
- Trpm7 (transient receptor potential cation channel, subfamily M, member 7)
- Cachd1 (cache domain containing 1)
- Sec61a2 (SEC61 translocon subunit alpha 2)
- Trpv1 (transient receptor potential cation channel, subfamily V, member 1)
- Cacnb2 (calcium voltage-gated channel auxiliary subunit beta 2)
- Ghitm (growth hormone inducible transmembrane protein)
- Panx3 (pannexin 3)
- Ryr2 (ryanodine receptor 2)
- Htr1b (5-hydroxytryptamine receptor 1B)
- Pkd2l2 (polycystin 2 like 2, transient receptor potential cation channel)
- Grin3a (glutamate ionotropic receptor NMDA type subunit 3A)
- Trpc7 (transient receptor potential cation channel, subfamily C, member 7)
- Slc24a2 (solute carrier family 24 member 2)
- Slc24a4 (solute carrier family 24 member 4)
- Cacna2d4 (calcium voltage-gated channel auxiliary subunit alpha2delta 4)
- Sec61a1 (SEC61 translocon subunit alpha 1)
- Grin2a (glutamate ionotropic receptor NMDA type subunit 2A)
- Trpv2 (transient receptor potential cation channel, subfamily V, member 2)
- Cacna2d1 (calcium voltage-gated channel auxiliary subunit alpha2delta 1)
- Tspoap1 (TSPO associated protein 1)
- Orai3 (ORAI calcium release-activated calcium modulator 3)
- Mcoln1 (mucolipin TRP cation channel 1)
- Cacna1d (calcium voltage-gated channel subunit alpha1 D)
- Trpc2 (transient receptor potential cation channel subfamily C member 2)
- Tmem37 (transmembrane protein 37)
- Gpm6a (glycoprotein m6a)
- Stim1 (stromal interaction molecule 1)
- Faim2 (Fas apoptotic inhibitory molecule 2)
- Tmbim6 (transmembrane BAX inhibitor motif containing 6)
- Cacna1g (calcium voltage-gated channel subunit alpha1 G)
- Cacnb3 (calcium voltage-gated channel auxiliary subunit beta 3)
- Atp2a2 (ATPase sarcoplasmic/endoplasmic reticulum Ca2+ transporting 2)
- Tpcn1 (two pore segment channel 1)
- Cacna1e (calcium voltage-gated channel subunit alpha1 E)
- Anxa5 (annexin A5)
- Trpc1 (transient receptor potential cation channel, subfamily C, member 1)
- Atp2a1 (ATPase sarcoplasmic/endoplasmic reticulum Ca2+ transporting 1)
- Grin2b (glutamate ionotropic receptor NMDA type subunit 2B)
- Pkd1l3 (polycystin 1 like 3, transient receptor potential channel interacting)
- Grin2d (glutamate ionotropic receptor NMDA type subunit 2D)
- Slc24a3 (solute carrier family 24 member 3)
- Trpa1 (transient receptor potential cation channel, subfamily A, member 1)
- Trpc5 (transient receptor potential cation channel, subfamily C, member 5)
- Tmem65 (transmembrane protein 65)
- Trpc3 (transient receptor potential cation channel, subfamily C, member 3)
- Cacna1c (calcium voltage-gated channel subunit alpha1 C)
- Trpc6 (transient receptor potential cation channel, subfamily C, member 6)
- Itpr2 (inositol 1,4,5-trisphosphate receptor, type 2)
- Ncs1 (neuronal calcium sensor 1)
- Catsper2 (cation channel, sperm associated 2)
- Tmbim7 (transmembrane BAX inhibitor motif containing 7)
- Trpm4 (transient receptor potential cation channel, subfamily M, member 4)
- Slc24a1 (solute carrier family 24 member 1)
- Calhm1 (calcium homeostasis modulator 1)
- Cacnb4 (calcium voltage-gated channel auxiliary subunit beta 4)
- Grik1 (glutamate ionotropic receptor kainate type subunit 1)
- Slc8b1 (solute carrier family 8 member B1)
- Grik2 (glutamate ionotropic receptor kainate type subunit 2)
- Cacna2d3 (calcium voltage-gated channel auxiliary subunit alpha2delta 3)
- Xndc1n (XRCC1 N-terminal domain containing 1, N-terminal like)
- Atp2c1 (ATPase secretory pathway Ca2+ transporting 1)
- Tmc1 (transmembrane channel-like 1)
- Cacng8 (calcium voltage-gated channel auxiliary subunit gamma 8)
- Orai2 (ORAI calcium release-activated calcium modulator 2)
- Grin1 (glutamate ionotropic receptor NMDA type subunit 1)
- Cacna1h (calcium voltage-gated channel subunit alpha1 H)
- P2rx1 (purinergic receptor P2X 1)
- Catsper3 (cation channel, sperm associated 3)
- Stim2 (stromal interaction molecule 2)
- Trpm2 (transient receptor potential cation channel, subfamily M, member 2)
- Slc30a10 (solute carrier family 30, member 10)
- Pkd1l1 (polycystin 1 like 1, transient receptor potential channel interacting)
- Cacna1s (calcium voltage-gated channel subunit alpha1 S)
- Ryr3 (ryanodine receptor 3)
- Mcu (mitochondrial calcium uniporter)
- Tmco1 (transmembrane and coiled-coil domains 1)
- Cacna1a (calcium voltage-gated channel subunit alpha1 A)
- Cacnb1 (calcium voltage-gated channel auxiliary subunit beta 1)
- Vdac1 (voltage-dependent anion channel 1)
- Letm1 (leucine zipper and EF-hand containing transmembrane protein 1)
- Atp2c2 (ATPase secretory pathway Ca2+ transporting 2)
- Trpm3 (transient receptor potential cation channel, subfamily M, member 3)
- P2rx4 (purinergic receptor P2X 4)
- Catsper1 (cation channel, sperm associated 1)
- Bnip1 (BCL2 interacting protein 1)
- Cacng2 (calcium voltage-gated channel auxiliary subunit gamma 2)
- Trpm8 (transient receptor potential cation channel, subfamily M, member 8)
- Grik3 (glutamate ionotropic receptor kainate type subunit 3)
- Pkdrej (polycystin family receptor for egg jelly)
- Cacna1f (calcium voltage-gated channel subunit alpha1 F)
- Mcoln3 (mucolipin TRP cation channel 3)
- Oprm1 (opioid receptor, mu 1)
- Trpm1 (transient receptor potential cation channel, subfamily M, member 1)
- Cacna1b (calcium voltage-gated channel subunit alpha1 B)
- Cacna1i (calcium voltage-gated channel subunit alpha1 I)
- Trpv6 (transient receptor potential cation channel, subfamily V, member 6)
- Itpr1 (inositol 1,4,5-trisphosphate receptor, type 1)
- Trpv4 (transient receptor potential cation channel, subfamily V, member 4)
- Cacng3 (calcium voltage-gated channel auxiliary subunit gamma 3)
- Trpc4 (transient receptor potential cation channel, subfamily C, member 4)
- Grin3b (glutamate ionotropic receptor NMDA type subunit 3B)
- Gria3 (glutamate ionotropic receptor AMPA type subunit 3)
- Slc30a1 (solute carrier family 30 member 1)
- Cacng4 (calcium voltage-gated channel auxiliary subunit gamma 4)
- Pkd1 (polycystin 1, transient receptor potential channel interacting)
- AABR07005775.1
- Cacng1 (calcium voltage-gated channel auxiliary subunit gamma 1)
- Trpv3 (transient receptor potential cation channel, subfamily V, member 3)
- Grina (glutamate ionotropic receptor NMDA type subunit associated protein 1)
- Cacng7 (calcium voltage-gated channel auxiliary subunit gamma 7)
- Gria2 (glutamate ionotropic receptor AMPA type subunit 2)
- Rimbp2 (RIMS binding protein 2)
- Ano9 (anoctamin 9)
- Atp2b2 (ATPase plasma membrane Ca2+ transporting 2)
- Cacng5 (calcium voltage-gated channel auxiliary subunit gamma 5)
- Tpcn2 (two pore segment channel 2)
- Psen1 (presenilin 1)
- Trpv5 (transient receptor potential cation channel, subfamily V, member 5)
- Asic3 (acid sensing ion channel subunit 3)
- Slc8a1 (solute carrier family 8 member A1)
- Ryr1 (ryanodine receptor 1)
- Cacna2d2 (calcium voltage-gated channel auxiliary subunit alpha2delta 2)
- Pkd1l2 (polycystin 1 like 2)
- Panx1 (Pannexin 1)
- Pkd2l1 (polycystin 2 like 1, transient receptor potential cation channel)
- Orai1 (ORAI calcium release-activated calcium modulator 1)
- Catsper4 (cation channel, sperm associated 4)
- Tmc2 (transmembrane channel-like 2)
- Slc8a3 (solute carrier family 8 member A3)

Identifier: GO:0015085
Parent terms: is a metal ion transmembrane transporter activity
Child terms with annotated genes: calcium channel activity (120); P-type calcium transporter activity (11); calcium:monoatomic cation antiporter activity (14)
